# lipodystrophy

Organism: Drosophila melanogaster
Source: Alliance of Genome Resources disease annotations
Evidence codes: IEA electronic annotation

A connective tissue disease that is characterized by marked reduction, absence, and/or the redistribution of adipose tissue.

Associated genes (11):
- Agpat1 (1-Acylglycerol-3-phosphate O-acyltransferase 1): implicated via orthology, IEA based on AGPAT2 (Hsa)
- Agpat2 (1-Acylglycerol-3-phosphate O-acyltransferase 2): implicated via orthology, IEA based on AGPAT2 (Hsa)
- CG7791 (uncharacterized protein): implicated via orthology, IEA based on Mipep (Mmu)
- kn (knot): implicated via orthology, IEA based on Ebf1 (Mmu)
- Lam (Lamin): implicated via orthology, IEA based on LMNA (Hsa)
- LamC (Lamin C): implicated via orthology, IEA based on LMNA (Hsa)
- Lpin (Lipin): implicated via orthology, IEA based on Lpin1 (Mmu)
- Seipin (seipin): implicated via orthology, IEA based on BSCL2 (Hsa), seip-1 (Cel)
- SREBP (Sterol regulatory element binding protein): implicated via orthology, IEA based on SREBF1 (Hsa)
- VhaAC39-1 (Vacuolar H[+] ATPase AC39 subunit 1): implicated via orthology, IEA based on Atp6v0d1 (Mmu)
- VhaAC39-2 (Vacuolar H[+] ATPase AC39 subunit 2): implicated via orthology, IEA based on Atp6v0d1 (Mmu)

Further genes annotated to more specific terms (21):
- CG12321 (uncharacterized protein)
- CG7573 (uncharacterized protein)
- Drep1 (DNA fragmentation factor-related protein 1)
- Drep3 (DNA fragmentation factor-related protein 3)
- Hsl (Hormone-sensitive lipase)
- Lsd-2 (Lipid storage droplet-2)
- N (Notch)
- Octalpha2R (alpha2-adrenergic-like octopamine receptor)
- Pcyt1 (Phosphocholine cytidylyltransferase 1)
- Pcyt2 (Phosphocholine cytidylyltransferase 2)
- Pomp (pomp)
- Prosbeta1 (Proteasome beta1 subunit)
- Prosbeta2 (Proteasome beta2 subunit)
- Prosbeta2R2 (Proteasome beta2 subunit-related 2)
- Prosbeta5 (Proteasome beta5 subunit)
- Prosbeta5R1 (Proteasome beta5 subunit-related 1)
- Prosbeta5R2 (Proteasome beta5 subunit-related 2)
- Prosbeta7 (Proteasome beta7 subunit)
- ste24a (prenyl protease type I)
- ste24b (ste24b prenyl protease type I)
- ste24c (ste24c prenyl protease type I)

Identifier: DOID:811
Synonyms: lipodystrophies
Parent terms: is a lipid metabolism disorder; is a connective tissue disease; is a Metabolic Skin Diseases
Child terms with annotated genes: proteasome-associated autoinflammatory syndrome (9); complete generalized lipodystrophy (6); partial lipodystrophy (12); mandibuloacral dysplasia type A lipodystrophy (2); mandibuloacral dysplasia type B lipodystrophy (4); lipoatrophic diabetes mellitus (2)
